Organism: Homo sapiens
Source: Harmonizome
curated annotations of genes with molecular functions

## thiosulfate-cyanide sulfurtransferase activity
Genes: MOCS3, MPST, TSTD1

## glutamine N-acyltransferase activity
Catalysis of the reaction: acyl-CoA + L-glutamine = CoA + N-acyl-L-glutamine. (Gene Ontology, GO_0047946)
Genes: GLYATL1, GLYATL1B

## D-glucose uniporter activity
Genes: SLC2A4

## protein-glutamine N-methyltransferase activity
Catalysis of the reaction: S-adenosyl-L-methionine + protein L-glutamine = S-adenosyl-L-homocysteine + protein N-methyl-L-glutamine. (Gene Ontology, GO_0036009)
Genes: FBL, FBLL1, HEMK1, HEMK2

## melatonin receptor activity
Combining with melatonin, N-acetyl-5-methoxytryptamine, to initiate a change in cell activity. Melatonin is a neuroendocrine substance that stimulates the aggregation of melanosomes in melanophores, thus lightening the skin. (Gene Ontology, GO_0008502)
Genes: MTNR1A, RORB

## cholecystokinin receptor binding
Interacting selectively and non-covalently with a cholecystokinin receptor. (Gene Ontology, GO_0031739)
Genes: CCKBR

## phosphatidylinositol N-acetylglucosaminyltransferase activity
Catalysis of the reaction: UDP-N-acetyl-D-glucosamine + phosphatidylinositol = UDP + N-acetyl-D-glucosaminylphosphatidylinositol. (Gene Ontology, GO_0017176)
Genes: PIGA, PIGP, PIGY

## S-formylglutathione hydrolase activity
Catalysis of the reaction: S-formylglutathione + H(2)O = formate + glutathione + H(+). (Gene Ontology, GO_0018738)
Genes: ESD

## glycerone kinase activity
Catalysis of the reaction: ATP + glycerone = ADP + glycerone phosphate + 2 H(+). (Gene Ontology, GO_0004371)
Genes: TKFC

## spermidine binding
Interacting selectively and non-covalently with spermidine, N-(3-aminopropyl)-1,4-diaminobutane. (Gene Ontology, GO_0019809)
Genes: SATL1, SLC38A1

## gonadotropin-releasing hormone receptor binding
Genes: GNRH1, GNRH2

## 1-alkenylglycerophosphoethanolamine O-acyltransferase activity
Catalysis of the reaction: 1-alkenylglycerophosphoethanolamine + acyl-CoA = 1-alkenyl-2-acyl-glycerophosphoethanolamine + CoA. (Gene Ontology, GO_0047166)
Genes: LPCAT4

## diacylglycerol lipase activity
Genes: ABHD2, LIPE

## phosphatidyltransferase activity
Genes: CRLS1

## mitochondrial large ribosomal subunit binding
Genes: MALSU1, MIURF, MPV17L2, NDUFAB1

## N6-isopentenyladenosine methylthiotransferase activity
Genes: CDK5RAP1

## myosin II head/neck binding
Genes: LIMCH1

## phosphoric triester hydrolase activity
Genes: PON1

## aromatic-amino-acid transaminase activity
Genes: ATAT1

## acylglycerone-phosphate reductase (NADP+) activity
Genes: DHRS7B

## lipoyltransferase activity
Genes: LIPT1

## coproporphyrinogen oxidase activity
Catalysis of the reaction: coproporphyrinogen III + 2 H(+) + O(2) = 2 CO(2) + 2 H(2)O + protoporphyrinogen IX. (Gene Ontology, GO_0004109)
Genes: CPOX

## steroid 17-alpha-monooxygenase activity
Catalysis of the reaction: a steroid + AH2 + O2 = a 17a-hydroxysteroid + A + H2O. (Gene Ontology, GO_0004508)
Genes: CYP17A1

## fucosidase activity
Catalysis of the hydrolysis of fucosyl compounds, substances containing a group derived from a cyclic form of fucose or a fucose derivative. (Gene Ontology, GO_0015928)
Genes: FUCA1, FUCA2

## catechol O-methyltransferase activity
Catalysis of the reaction: S-adenosyl-L-methionine + a catechol = S-adenosyl-L-homocysteine + a guaiacol. (Gene Ontology, GO_0016206)
Genes: COMT, TOMT

## Met1-linked polyubiquitin deubiquitinase activity
Genes: CYLD

## interleukin-2 receptor activity
Combining with interleukin-2 and transmitting the signal from one side of the membrane to the other to initiate a change in cell activity. (Gene Ontology, GO_0004911)
Genes: IL2RA, IL2RB, IL2RG

## N-acetylgalactosamine-6-sulfatase activity
Catalysis of the hydrolysis of the 6-sulfate groups of the N-acetyl-D-galactosamine 6-sulfate units of chondroitin sulfate and of the D-galactose 6-sulfate units of keratan sulfate. (Gene Ontology, GO_0043890)
Genes: GALNS

## acetoacetate-CoA ligase activity
Catalysis of the reaction: acetoacetate + ATP + CoA = acetoacetyl-CoA + AMP + diphosphate + H(+). (Gene Ontology, GO_0030729)
Genes: AACS

## substance P receptor binding
Interacting selectively and non-covalently with a substance P receptor. (Gene Ontology, GO_0031835)
Genes: TAC1, TAC4


Collection: GO Molecular Function Annotations 2025
